Organism: Bos taurus
Source: Gene Ontology annotations
Aspect: biological process
Evidence codes: IBA biological aspect of ancestor; IDA direct assay; IEA electronic annotation; ISS sequence or structural similarity

Genes annotated directly (8):
- TEK (TEK receptor tyrosine kinase): acts upstream of or within positive effect, ISS
- CD44 (CD44 molecule): involved in, IEA; IBA
- ADCYAP1 (adenylate cyclase activating polypeptide 1): involved in, IDA PMID:23800469; IBA
- ARRB2 (arrestin beta 2): involved in, IEA; IBA
- F2RL1 (F2R like trypsin receptor 1): involved in, IBA; IEA; ISS
- PDGFA (platelet derived growth factor subunit A): involved in, ISS; IBA
- MT3 (metallothionein 3): involved in, ISS; IBA; IEA
- DSTYK (dual serine/threonine and tyrosine protein kinase): involved in, ISS; IBA; IEA

Genes annotated directly: involved in, IEA (55):
SPRY2, DNAJC27, NOTCH2, IL1B, APOE, AGER, SEMA7A, TNFSF11, ANGPT1, PYCARD, PTK2B, CRKL, FGG, FGF19, FGF4, CSF1R, FGFR3, NDRG4, HTR2B, SERPINF2, NPSR1, GAREM1, KDR, MAPK3, IL26,
FGF23, ARHGAP8, GCG, TREM2, RAMP3, P2RY6, PRKD2, HAND2, TIRAP, FGF21, NODAL, IGF1, EGFR, GLIPR2, HTR2A, CARD9, GPR55, GCNT2, MAP3K12, PTPRC, OR2AT2B, MOS, HRAS, SRC, GPER1,
NOTCH1, TNFRSF11A, PTPN22, NTRK1, PDGFRB

Genes annotated directly: involved in, IBA; IEA (5):
CD74, FGFR4, THPO, ALKAL2, PDE8A

Genes annotated directly: involved in, IBA (4):
PDE8B, DUSP15, ARRB1, PTPN11

Genes annotated directly: involved in, IEA; ISS (5):
- NPS (neuropeptide S)
- FSHR (follicle stimulating hormone receptor)
- CHI3L1 (chitinase 3 like 1)
- FGF2 (fibroblast growth factor 2)
- TGFB1 (transforming growth factor beta 1)

Genes annotated directly: involved in, ISS; IEA (5):
- CXCL17 (C-X-C motif chemokine ligand 17)
- F2R (coagulation factor II thrombin receptor)
- FGF1 (fibroblast growth factor 1)
- GPR183 (G protein-coupled receptor 183)
- MC5R (melanocortin 5 receptor)

Genes annotated directly: involved in, ISS (10):
- ADRB3 (adrenoceptor beta 3)
- ALOX15 (arachidonate 15-lipoxygenase)
- CCL3 (chemokine (C-C motif) ligand 3)
- CD36 (CD36 molecule (CD36 blood group))
- CIB1 (calcium and integrin binding 1)
- OPRM1 (opioid receptor mu 1)
- PRKCA (protein kinase C alpha)
- PRXL2C (peroxiredoxin like 2C)
- RAP1A (RAP1A, member of RAS oncogene family)
- RAPGEF2 (Rap guanine nucleotide exchange factor 2)

GO term: positive regulation of ERK1 and ERK2 cascade
Any process that activates or increases the frequency, rate or extent of signal transduction mediated by the ERK1 and ERK2 cascade.
Identifier: GO:0070374
Synonyms: positive regulation of ERK1 and ERK2 signaling pathway; positive regulation of ERK1 and ERK2 signalling pathway; positive regulation of ERK1/2 cascade; up regulation of ERK1 and ERK2 cascade; up-regulation of ERK1 and ERK2 cascade; upregulation of ERK1 and ERK2 cascade
Parent terms: is a positive regulation of MAPK cascade; is a regulation of ERK1 and ERK2 cascade
Regulates: positively regulates ERK1 and ERK2 cascade
